microRNA set: mir-4423
Organism: Homo sapiens
Source: miEAA, miRBase Family precursor

microRNAs (1):
- hsa-mir-4423
